descending colon cancer
Saccharomyces cerevisiae S288C, Alliance of Genome Resources disease annotations

Identifier: DOID:12190
Synonyms: Ca descending colon; malignant neoplasm of left colon; malignant tumor of descending colon
Parent terms: is a colon cancer
Evidence codes: IEA electronic annotation

Associated genes (1):
- JHD2 (histone demethylase): implicated via orthology, IEA based on KDM5C (Hsa)
